Organism: Homo sapiens
Source: ChEA3 tissue library, liver
Content: genes co-expressed with the factor in samples of this tissue

Co-expressed genes (300):
AC003002.6, ZNF284, ATP5PBP7, RP11-435I10.5, FAF2P1, RP11-358L22.2, ZNF66, CYCSP35, RP5-994D16.11, UBTFL9, RP11-54I5.1, SYT14, RP11-820K3.2, RBMXL3, EIF1AXP2, RP11-584P21.4, RP11-28P17.3, TRIML2, SERAC1, DDX43P1, RP11-185O21.1, HMGN1P14, RP11-93O17.2, RP11-346J10.3, RP11-43P5.1,
RP11-344N17.6, AC009506.2, RP11-308D16.1, RP5-1106H14.1, ERHP1, RP11-451O18.1, CELF5, CDC42SE1, AC104297.1, DCLRE1C, ZNF100, LLNLF-187D8.1, RPL3, ZNF70, HTATSF1P1, SUMO2P6, RP5-1121H13.1, PCNX2, RP11-708H21.1, ZNF268, PPIL6, CNKSR2, MAPK6P4, KRTAP5-4, PCDHB1,
PLAG1, MTCYBP15, RPS2P45, RP11-503N18.5, RNASEH2B, CACNA1A, ADRB1, OR7E148P, FAM110D, CTD-2033A16.2, LRRC37A, RP3-425C14.7, CYP2T3P, RPGRIP1, EYA1, FBXL17, KIAA1210, RP5-862P8.3, DBX1, RP11-612J15.3, CTD-2062F14.2, CSF2RA, MAGED4, RP3-468K18.5, RP11-350G24.2,
NEK8, AC080125.1, VDAC1P6, RP5-928E24.4, AFG3L2P1, DNAJB5P1, CPEB1, ZNF320, ZNF280B, TRIM72, RAD52, RP11-451G4.2, RP11-537I16.2, GCM1, CDKL1, MYO3B, GBP1P1, DCUN1D3, RP3-468K18.7, OTUD3, MYOG, CD3G, KB-1247B1.1, MARCKSL1P1, TRO,
RP11-112L18.1, RPS6P7, RP11-540D14.8, SENP2, TOX4, GPR85, PIGX, MTHFD2P1, ZNF730, CEP152, USF1, GPATCH2, FGF18, RP11-146N23.1, PARD6B, RPS3AP46, RP11-210N13.1, CFAP157, ALG14, AC069368.3, RSRC1, SCRG1, STAG2, BCDIN3D, RNASEH1,
ZNF426, GRIA4, RBM14-RBM4, OR2A13P, SLC26A4, PPM1N, CTD-2554C21.1, SPATA31F1, ADNP, TIAL1, RP11-552E4.3, KCNK16, SLC39A10, EFR3B, ZNF285, PCDHA8, KHDC1, BTF3L4P1, CEP83, ARHGAP44, RPL23A, RPL9P16, GDPGP1, BLTP3A, LMO3,
KXD1, GS1-304P7.2, ZNF688, GDAP2, OR52W1, C19orf44, ATP4A, THEM7P, ANKRD13D, SUZ12P1, SMARCC2, APOOP1, RP11-529H22.1, RPL34P18, FAM110B, GABBR2, EEF1GP7, HOXD12, LNP1, AP004290.1, UBE2V1P2, ROR1, RP4-713B5.2, AC007325.3, AC023491.1,
RPL7AP64, MAB21L1, PAFAH1B2, ZNF333, ZNF738, EMX2, SLC60A2P1, CTD-2049O17.1, RP11-154D6.2, CNR2, WDR36, RP11-477G18.1, ZNF527, DPP6, SLC30A7, IL1RAPL1, TSPYL3, NOP58, RP11-480I12.2, ELAVL3, ARID5B, ANKRD20A18P, RP11-346C16.1, SKIC3, EHD2,
PDGFRL, KCNA4, ZDHHC2, NOP56, SNHG33, TFAP2B, IL5RA, FGF8, CBLIF, GRM3, KLHL1, WNT3, NPM1P46, FAM76A, AC083899.1, ALX1, RP11-701H24.9, SEMA3A, RP11-420K10.1, CHCHD4P5, SDC3, DNM1P47, TNFRSF13C, SLC25A48, ZDHHC15,
KLHL30, NXPE1, MTND1P8, SLU7, PHB2, RHD, KDM5B, UBE4B, PTCHD3P3, H3C9P, SENP5, PCDHGB6, RP11-113I24.1, AC004386.4, KRABD2, H2AC10P, ZNF546, C10orf67, CDC5L, ZNF652, SFI1, TIMM50, TRIM41, CUL3, XKR6,
RPL6P21, SBNO1, GDF11, RP11-631M21.7, GNPTAB, PPP3CA, MIMS1, MYO9A, VPS35, MSX1, RP11-140L24.3, IREB2, OR7E55P, MALRD1, ZNF26, HNRNPKP4, SHOX, SAMD13, ZNF772, AC091493.1, PSG2, CABYR, SCUBE1, ERCC4, USP51,
ASAP1, DNASE1, ZNF551, LRP2, CHST5, PGBD4, HINT3, RP11-111M22.2, REC114, HAUS5, SLC38A6, LURAP1, ZNF280A, RPS8, CPA2, EPHA4, FOCAD, FRS2, FAM234B, ZNF518B, DCLK3, ATP1B1P1, DCDC2B, METTL9, ISL1

Transcription factor: ZSCAN23 (zinc finger and SCAN domain containing 23)
